GO term: amyloid fibril formation
Species: Rattus norvegicus
Database: Gene Ontology annotations
Description: The generation of amyloid fibrils, insoluble fibrous protein aggregates exhibiting beta sheet structure, from proteins.
Identifier: GO:1990000
Parent terms: is a protein metabolic process; is a supramolecular fiber organization
Aspect: biological process
Evidence codes: IEA electronic annotation; ISO sequence orthology; ISS sequence or structural similarity

Genes annotated directly (5):
- Cd36 (CD36 molecule): involved in, ISS; ISO
- Cd36l1 (CD36 molecule like 1): involved in, ISS; ISO
- LOC134486712 (platelet glycoprotein 4-like): involved in, ISS; ISO
- Ripk1 (receptor interacting serine/threonine kinase 1): involved in, ISS (happens during necroptotic process); IEA; ISO
- Ripk3 (receptor-interacting serine-threonine kinase 3): involved in, ISS (happens during necroptotic process); ISO

Genes annotated directly: involved in, ISO (13):
- B2m (beta-2 microglobulin)
- Cdkn2a (cyclin-dependent kinase inhibitor 2A)
- Emd (emerin)
- Fkbp1a (FKBP prolyl isomerase 1A)
- Fus (Fus RNA binding protein)
- Gsn (gelsolin)
- Hnrnpa1 (heterogeneous nuclear ribonucleoprotein A1)
- Iapp (islet amyloid polypeptide)
- Mapt (microtubule-associated protein tau)
- Nup153 (nucleoporin 153)
- Serf1 (small EDRK-rich factor 1)
- Snca (synuclein alpha)
- Vhl (von Hippel-Lindau tumor suppressor)

Genes annotated directly: involved in, IEA; ISO (6):
- App (amyloid beta precursor protein)
- Camp (cathelicidin antimicrobial peptide)
- Cdsn (corneodesmosin)
- Cstb (cystatin B)
- Mdm2 (MDM2 proto-oncogene)
- Tardbp (TAR DNA binding protein)
